GO term: jasmonoyl-isoleucine-12-hydroxylase activity
Species: Arabidopsis thaliana
Database: Gene Ontology annotations
Description: Catalysis of the reaction: jasmonoyl-isoleucine + NADPH + H+ + O2 = 12-hydroxy-jasmonoyl-isoleucine + NADP+ + H2O.
Identifier: GO:0052694
Parent terms: is a monooxygenase activity
Aspect: molecular function
Evidence codes: IBA biological aspect of ancestor; IDA direct assay; IEA electronic annotation

Genes annotated directly (2):
- CYP94B1 (cytochrome P450, family 94, subfamily B, polypeptide 1): enables, IDA PMID:25210037; IBA
- CYP94B3 (cytochrome P450, family 94, subfamily B, polypeptide 3): enables, IDA PMID:21576464; IBA; IEA
